Organism: Homo sapiens
Source: Enrichr library Rummagene signatures
Set type: gene sets mined from supplementary tables of open-access papers
Resource: https://rummagene.com/

Labelled down (145):
- ABHD14B (abhydrolase domain containing 14B)
- ACOT13 (acyl-CoA thioesterase 13)
- ACP1 (acid phosphatase 1)
- ACTB (actin beta)
- ADA (adenosine deaminase)
- AHNAK (AHNAK nucleoprotein)
- AIF1L (allograft inflammatory factor 1 like)
- AKR1A1 (aldo-keto reductase family 1 member A1)
- ARMC10 (armadillo repeat containing 10)
- ASH2L (ASH2 like, histone lysine methyltransferase complex subunit)
- BABAM2 (BRISC and BRCA1 A complex member 2)
- BAIAP2 (BAR/IMD domain containing adaptor protein 2)
- BOLA3 (bolA family member 3)
- BTF3 (basic transcription factor 3)
- CAPN15 (calpain 15)
- CC2D1A (coiled-coil and C2 domain containing 1A)
- CCDC92 (coiled-coil domain containing 92)
- CDK5R1 (cyclin dependent kinase 5 regulatory subunit 1)
- CDT1 (chromatin licensing and DNA replication factor 1)
- CEBPA (CCAAT enhancer binding protein alpha)
- CENPT (centromere protein T)
- CIAO2A (cytosolic iron-sulfur assembly component 2A)
- CLMN (calmin)
- CMTM3 (CKLF like MARVEL transmembrane domain containing 3)
- COG8 (component of oligomeric golgi complex 8)
- CORO2A (coronin 2A)
- COX5A (cytochrome c oxidase subunit 5A)
- CRYZ (crystallin zeta)
- CTXN1 (cortexin 1)
- DAZAP2 (DAZ associated protein 2)
- DDX41 (DEAD-box helicase 41)
- DPY19L1 (dpy-19 like C-mannosyltransferase 1)
- EDC3 (enhancer of mRNA decapping 3)
- EIF2S2 (eukaryotic translation initiation factor 2 subunit beta)
- ELOVL7 (ELOVL fatty acid elongase 7)
- ENSA (endosulfine alpha)
- ERCC2 (ERCC excision repair 2, TFIIH core complex helicase subunit)
- ERCC6 (ERCC excision repair 6, chromatin remodeling factor)
- EXOC7 (exocyst complex component 7)
- FAM131B (family with sequence similarity 131 member B)
- FAR2 (fatty acyl-CoA reductase 2)
- FARP1 (FERM, ARH/RhoGEF and pleckstrin domain protein 1)
- FBXO17 (F-box protein 17)
- FOXK2 (forkhead box K2)
- FUZ (fuzzy planar cell polarity protein)
- GART (phosphoribosylglycinamide formyltransferase, phosphoribosylglycinamide synthetase, phosphoribosylaminoimidazole synthetase)
- GBA1 (glucosylceramidase beta 1)
- GFUS (GDP-L-fucose synthase)
- GNL3L (G protein nucleolar 3 like)
- GOSR2 (golgi SNAP receptor complex member 2)
- GPR180 (G protein-coupled receptor 180)
- GRB10 (growth factor receptor bound protein 10)
- HGS (hepatocyte growth factor-regulated tyrosine kinase substrate)
- HMGN5 (high mobility group nucleosome binding domain 5)
- HNRNPU (heterogeneous nuclear ribonucleoprotein U)
- HOXB2 (homeobox B2)
- HPS1 (HPS1 biogenesis of lysosomal organelles complex 3 subunit 1)
- HSPA4 (heat shock protein family A (Hsp70) member 4)
- HSPH1 (heat shock protein family H (Hsp110) member 1)
- INTS12 (integrator complex subunit 12)
- IPO5 (importin 5)
- JADE3 (jade family PHD finger 3)
- JAK1 (Janus kinase 1)
- KCNJ12 (potassium inwardly rectifying channel subfamily J member 12)
- KCNJ18 (potassium inwardly rectifying channel subfamily J member 18)
- KCTD15 (potassium channel tetramerization domain containing 15)
- LEF1 (lymphoid enhancer binding factor 1)
- LIMCH1 (LIM and calponin homology domains 1)
- LRRC4B (leucine rich repeat containing 4B)
- LSM4 (LSM4 homolog, U6 small nuclear RNA and mRNA degradation associated)
- LYPLA2 (lysophospholipase 2)
- MAGED1 (MAGE family member D1)
- MIDN (midnolin)
- MIMS2 (mitochondrial inner membrane structural 2)
- MKS1 (MKS transition zone complex subunit 1)
- MRC2 (mannose receptor C-type 2)
- MRPL33 (mitochondrial ribosomal protein L33)
- MRPL34 (mitochondrial ribosomal protein L34)
- MYB (MYB proto-oncogene, transcription factor)
- NACAD (NAC alpha domain containing)
- NETO2 (neuropilin and tolloid like 2)
- NIP7 (nucleolar pre-rRNA processing protein NIP7)
- NIPSNAP1 (nipsnap homolog 1)
- NOLC1 (nucleolar and coiled-body phosphoprotein 1)
- NUDT16 (nudix hydrolase 16)
- NUDT5 (nudix hydrolase 5)
- OSBPL10 (oxysterol binding protein like 10)
- PCCB (propionyl-CoA carboxylase subunit beta)
- PCGF1 (polycomb group ring finger 1)
- PDE4A (phosphodiesterase 4A)
- PEBP1 (phosphatidylethanolamine binding protein 1)
- PHF2 (PHD finger protein 2)
- PLEKHG5 (pleckstrin homology and RhoGEF domain containing G5)
- PMP22 (peripheral myelin protein 22)
- POLR3K (RNA polymerase III subunit K)
- PRPS1 (phosphoribosyl pyrophosphate synthetase 1)
- PSIP1 (PC4 and SRSF1 interacting protein 1)
- PXMP2 (peroxisomal membrane protein 2)
- RASL10A (RAS like family 10 member A)
- RCC2 (regulator of chromosome condensation 2)
- RFX2 (regulatory factor X2)
- RPL5 (ribosomal protein L5)
- S100PBP (S100P binding protein)
- SCOC (short coiled-coil protein)
- SCP2 (sterol carrier protein 2)
- SDC4 (syndecan 4)
- SDHD (succinate dehydrogenase complex subunit D)
- SEC13 (SEC13 homolog, nuclear pore and COPII component)
- SKP2 (S-phase kinase associated protein 2)
- SLC25A22 (solute carrier family 25 member 22)
- SLC45A3 (solute carrier family 45 member 3)
- SNRNP25 (small nuclear ribonucleoprotein U11/U12 subunit 25)
- SPATS2L (spermatogenesis associated serine rich 2 like)
- SRPK1 (SRSF protein kinase 1)
- STX12 (syntaxin 12)
- SUMO2 (small ubiquitin like modifier 2)
- SUMO3 (small ubiquitin like modifier 3)
- TAF1A (TATA-box binding protein associated factor, RNA polymerase I subunit A)
- TAMM41 (TAM41 mitochondrial translocator assembly and maintenance homolog)
- TBL2 (transducin beta like 2)
- TCF25 (TCF25 ribosome quality control complex subunit)
- TCF3 (transcription factor 3)
- THBS4 (thrombospondin 4)
- TM9SF4 (transmembrane 9 superfamily member 4)
- TMA7 (translation machinery associated 7 homolog)
- TMA7B (translation machinery associated 7 homolog B)
- TOMM70 (translocase of outer mitochondrial membrane 70)
- TPD52L2 (TPD52 like 2)
- TPGS2 (tubulin polyglutamylase complex subunit 2)
- TRMT5 (tRNA methyltransferase 5)
- TUBE1 (tubulin epsilon 1)
- UBE2E3 (ubiquitin conjugating enzyme E2 E3)
- UBXN6 (UBX domain protein 6)
- UPF3A (UPF3A regulator of nonsense mediated mRNA decay)
- USP28 (ubiquitin specific peptidase 28)
- USP48 (ubiquitin specific peptidase 48)
- VPS36 (vacuolar protein sorting 36 homolog)
- WDR13 (WD repeat domain 13)
- WRAP73 (WD repeat containing, antisense to TP73)
- XBP1 (X-box binding protein 1)
- XKRX (XK related X-linked)
- YWHAZ (tyrosine 3-monooxygenase/tryptophan 5-monooxygenase activation protein zeta)
- ZCCHC3 (zinc finger CCHC-type containing 3)
- ZNF148 (zinc finger protein 148)
- ZNF3 (zinc finger protein 3)

Set: PMC4288173-supp Gku1278 nar-02107-v-2014-File011.xlsx-Nuclear Down-Osinalde Analysis-Down
Study: PMC4288173
